# LINC01152

Organism: Homo sapiens
Source: Enrichr library lncHUB lncRNA Co-Expression
Set type: genes whose expression correlates most with the named gene across public RNA-seq samples
Resource: https://amp.pharm.mssm.edu/lnchub/

Genes (100):
QKI APC VXN PCDHGB5 FEZ1 ARHGAP21 APC2 MAML2 FXYD6 CMTM5 CCSAP MTSS2 ATAT1 JAM2 ZNF260 WDPCP GALNT13 TRIM9 PCDHGA10 PCDHGA8 PCDHGB1 NEBL RND2 PCDHGA5 BAALC
PCDHGA11 PCDHGA7 ZNF566 CAMSAP2 PCDHGA6 PCDHGB2 PCDHGA12 RFTN2 GRIA4 KIF1B PCDHGC5 GRIK4 DNAJC18 GPRC5B FAM168A SCRG1 DENND5A PCDHGA3 SHC4 FAM181B PCDHGB3 CTNND2 PCDHGA9 ZNF730 ZNF501
PCDHGC4 PHLPP1 CXXC4 PCDHGA1 RO60 ZNF382 ASTN1 RUFY3 DNER LRRTM2 BCAN PCDHGB7 TCF12 SLITRK5 MIB1 GPM6B PCDHGA2 ST8SIA1 KCNJ10 ZNF570 CLASP2 GPM6A NFIB NCAM1 SYT11
PCDHGC3 PCDHGB4 NTRK3 TMOD2 ZNF529 SFT2D2 ROPN1B NIM1K PCDHB9 DOCK7 PCDHGB6 NLGN1 OGFRL1 MAP2 ARHGEF9 NLGN3 CALR3 DCLK2 PCDHGA4 RAP2A SCD5 TMPRSS5 CSPG5 RUFY2 ANKRD46
